Organism: Homo sapiens
Source: Human Protein Atlas

Genes (505):
XKR4, IFT43, LCAT, SPMIP5, NREP, TCF7, ABCB4, ETV4, CRYGN, TVP23A, ASPA, TCEAL7, B4GALT6, RASGEF1C, SHISA9, LRAT, ARL6IP4, POLR3G, DUOXA1, PDGFA, SMIM48, CTXND1, ADGRL3, PRIMA1, PDZD4,
MCRIP1, ZNF610, PTPDC1, CMYA5, DOCK5, COL9A3, GATM, RBM46, BMP7, SCNN1D, SRGAP3, GINS3, TF, COLEC11, CENPT, KCNH8, C9orf50, WIPF1, CNGA3, TMEM74, PRDM16, SHFL, ZSCAN30, NRN1, ST6GALNAC2,
SLC5A7, NAT14, CNP, UNC13C, ANKS3, GPR37L1, MICAL3, LMX1B, CADM4, SLC35F3, RFTN2, MIA, MOK, GRB14, SEC14L6, CHN1, AGK, ARHGAP33, LUC7L, LRRTM4, PNN, TMEM178B, KHDRBS3, MFAP3L, TRPV3,
PLA2G4B, MATN2, PAX9, SIPA1, RNF144A, FXYD7, NPFF, KEL, TPPP3, PAQR6, SOX1, THOC1, UCKL1, ZNF875, MAL, ANOS1, SOX6, FLRT1, SLC16A4, GP1BB, FAM149B1, ACAP3, REC8, CHADL, MARCKS,
DRD4, ARHGAP15, CFAP43, GOLGA7B, SOX8, GASK1B, PIEZO2, IGDCC3, PHF11, LRP2BP, TTLL3, CNTNAP4, THBS3, KCNIP2, LRRC7, FBXO24, KIRREL3, SPACDR, MAPK15, AQP4, PMP22, ST8SIA2, FAM135B, NTM, MARVELD1,
FAM78B, DISC1, TCEA2, SGSM2, GNG2, FBXO17, SLC15A3, YIF1B, LRRC4C, MGAT4C, HOXA4, PSD2, TNS3, PPP2R5B, SEMA3B, ANGPTL7, POMT1, LYPD5, COMT, DNM3, PAGR1, KCNMB4, OAZ2, ELOVL2, STOX2,
AKAP19, RCAN3, FRMD4A, LYPD6, CERS1, DLX6, PLXNA3, HMCN1, GFRA3, HOXC4, ZNF536, FGF1, RGS11, CLEC2L, SRCIN1, MPZ, JAM2, FLT3LG, MAPRE2, LAMP5, GSAP, DEFB124, SOX10, ARHGAP39, LPAR1,
C1orf198, TMOD2, GNRH1, B4GALNT1, CCS, STX1A, FAM193B, FMNL3, PFN4, TTC4, VWA2, ADAM23, SPATA13, HS3ST3A1, NCKAP5L, COBL, SCN7A, KANK4, GAS7, GPM6B, FAM181B, KLHL3, METRN, CMTM5, SCUBE2,
ANK2, PLP1, ZBED8, KIAA1549L, FAAP20, TMEM120B, SHANK1, NIPSNAP3B, SLITRK5, MAP1LC3A, F2RL2, NIM1K, WDR86, ZNF83, CHST9, MFSD2A, IL1RAPL2, FXYD1, RLBP1, SLC27A1, RHBDF1, TUBG2, SMIM29, DKK3, NRK,
STRIP2, RAPSN, MEGF10, COL22A1, COLQ, CNKSR2, BCO2, EFS, CHL1, TMEM71, NLGN3, COL11A1, BCL2, SRPK3, BRSK1, PCSK2, ST3GAL6, DRC1, CAMK2A, GRK4, ARK2C, KIAA1217, TRABD2B, INTU, ISG15,
PRKRIP1, KCNA2, FGF12, KATNBL1, P2RY1, FOXD3, SYCP2, CIMIP6, GPC1, PAPPA, MX2, CSMD2, CSTF3, ROBO3, LOC122455342, EFEMP2, LRRIQ1, KLHDC8A, CDH19, ADGRG6, KCNN1, GABBR1, HCFC1R1, DAB1, C12orf76,
PTHLH, C2CD2, TRO, SORCS1, LMTK1, AK5, CORO2B, CA8, SANBR, CTNNA3, DIPK1C, SHC4, GPR173, GALNT16, MAPRE3, XRCC3, IGSF11, UACA, PCDHA10, TP63, PKNOX2, CDK18, EPB41L2, FRMD3, SPX,
MKRN3, TLCD5, MYH7B, TMEM178A, MSTN, HOXB2, SPAG8, ACAD11, SULT1C4, SLC22A17, ANKRD13B, TMEFF1, POU6F1, RXRG, TRIM52, EFR3B, HAGHL, ATP1B2, FRMD5, NRXN3, MEGF9, REM1, DMKN, CEP131, RYR1,
ST6GALNAC5, MAB21L1, LRRC37A3, PDGFB, GPSM1, HSPA12A, CAPS, TYRO3, GRM6, CSAD, SUPT3H, DLX5, ABCB9, PMP2, ERBB3, SLITRK2, SUMO4, PLEKHB1, LRRTM1, SRSF1, AFAP1L2, ASTN2, CRYAB, GAS2L3, IFI44,
MEGF6, B4GALNT4, PCDHB1, ZNF540, TMEM81, ANKRD23, XAF1, SMIM43, TMEM200C, LSMEM2, E2F5, CADM2, TXLNB, TENM4, KCNMB2, CRTAC1, LRRC75B, PHF24, FIGN, CADM3, PCDH15, PMEPA1, AGER, MMP17, COL11A2,
PDIA2, ARHGEF6, MCF2L2, NKD2, SGIP1, CADM1, TFAP2A, IGF2BP3, COL16A1, RUFY3, LCTL, YPEL4, C2orf92, DENND6B, EGFL8, PTPRZ1, NRXN1, SDK2, STK32A, NRBP2, PRRT2, SMIM5, FGFBP2, CLK1, ZNF732,
PRELID3A, ITGB8, COL9A1, GPR155, H2BC26, SRRM3, NLGN4X, CCDC154, ADAMTS7, AQP6, MMD2, COL28A1, AIG1, WNT16, EMILIN3, KCNN3, SYT10, CNIH3, PRKAR1B, EFCC1, LYPD1, CRISPLD1, ALCAM, TLL2, TMEM132A,
ARHGAP19, IL34, ASPN, L1CAM, CIT, GFRA2, CYTL1, PCDH9, IL1RAPL1, TET1, MNS1, MBOAT2, ALK, GAMT, PLAT, LOXL3, CENATAC, CYP27C1, KAT2A, TMCC2, GSTM2, IFI44L, GRIK3, MYOT, BCL7C,
NKAIN3, RBM5, INSC, ATXN7L2, SNRPN, ADGRB3, SLC35F1, UBQLNL, CECR2, WFIKKN2, SEMA4F, SPARC, GRIA4, PCBP4, GRIK2, PCDHB2, DUOX1, SNCA, PHF21B, ACSBG1, TTYH1, SOX2, ANK3, EXD3, KCNS1,
PDE7B, SAXO4, PURG, RFNG, PDZD2, POGZ, MOXD1, CDH2, ADAM33, FAM228B, TSPAN11, RALGPS2, KANTR, COL27A1, LRRTM3, DNAAF11, IGIP, DPH7, VSTM2B, ARVCF, OTOGL, S100B, TNFRSF19, CHODL, BGLAP,
PCDHA2, ARSI, LGI4, TNK2, TTYH2

Gene class: Colon - Enteric glia cells (cell type enriched in tissue)
